# body fluid secretion

Organism: Homo sapiens
Source: Harmonizome dataset GO Biological Process Annotations 2025
Set type: biological process
Association: gene-biological process associations from curated gene annotations
Measurement: association by literature curation

The controlled release of a fluid by a cell or tissue in an animal. (Gene Ontology, GO_0007589)

Genes (14):
APLN, COPS2, COPS3, CPAMD8, ERBB4, FOXB1, GPAT4, GUCA1B, NPPB, NPR1, OXTR, SLC22A2, VEGFA, ZBTB7B

Link: http://amigo.geneontology.org/amigo/term/GO:0007589
